# polysomal ribosome

Organism: Homo sapiens
Source: miEAA, miRPathDB GO Cellular component mature

microRNAs (10):
hsa-miR-100-5p hsa-miR-186-5p hsa-miR-25-3p hsa-miR-3925-3p hsa-miR-4433a-5p hsa-miR-4682 hsa-miR-484 hsa-miR-652-3p hsa-miR-744-5p hsa-miR-92a-3p
